Organism: Homo sapiens
Source: DrugCentral

Targets (13):
- HSD17B1 (hydroxysteroid 17-beta dehydrogenase 1): pIC50 5.26; enzyme
- ALOX5 (arachidonate 5-lipoxygenase): pIC50 7.6; enzyme
- HSD17B2 (hydroxysteroid 17-beta dehydrogenase 2): pIC50 6.42; enzyme
- IGF1R (insulin like growth factor 1 receptor): pIC50 6.05; kinase
- TRPA1 (transient receptor potential cation channel subfamily A member 1): pEC50 5.31; ion channel
- CYP19A1 (cytochrome P450 family 19 subfamily A member 1): pIC50 7.96; enzyme
- LTB4R (leukotriene B4 receptor): pIC50 7.07; gpcr
- AR (androgen receptor): pIC50 4.41; nuclear hormone receptor
- ALOX15B (arachidonate 15-lipoxygenase type B): pIC50 4.96; enzyme
- ALOX15 (arachidonate 15-lipoxygenase): pIC50 6.96; enzyme
- ALOX12 (arachidonate 12-lipoxygenase, 12S type): pIC50 6.96; enzyme
- ESR1 (estrogen receptor 1): pIC50 4.65; nuclear hormone receptor
- TTR (transthyretin): pEC50 5.14; secreted

Compound: masoprocol
